Organism: Xenopus laevis
Source: Alliance of Genome Resources disease annotations
Evidence codes: IEA electronic annotation

Associated genes (2):
- rspo2.S (R-spondin 2 S homeolog): implicated via orthology, IEA based on RSPO2 (Hsa)
- rspo2.L (R-spondin 2 L homeolog): implicated via orthology, IEA based on RSPO2 (Hsa)

Disease: tetraamelia syndrome 2
A tetraamelia syndrome characterized by rudimentary or absent appendages, bilateral agenesis of the lungs, pulmonary vascular abnormalities, and dysmorphic features that has material basis in homozygous or compound heterozygous mutation in RSPO2 on chromosome 8q23.1.
Identifier: DOID:0112193
Synonyms: absence of upper and lower limbs with pulmonary hypoplasia; syndrome of tetraamelia with pulmonary hypoplasia; TETAMS2; tetraamelia syndrome 2 with pulmonary agenesis; tetra-amelia with pulmonary hypoplasia; tetraamelia with pulmonary hypoplasia
Parent terms: is a autosomal recessive disease; is a tetraamelia syndrome; is a Lung Agenesis
